C19orf24
Homo sapiens, miEAA, NPInter mature

microRNAs (12):
- hsa-miR-665
- hsa-miR-3681-3p
- hsa-miR-324-3p
- hsa-miR-31-5p
- hsa-miR-4644
- hsa-miR-27b-3p
- hsa-miR-485-3p
- hsa-miR-6884-5p
- hsa-miR-4306
- hsa-miR-216a-3p
- hsa-miR-185-3p
- hsa-miR-224-5p
